Organism: Mus musculus
Source: Mouse Genome Informatics, Mammalian Phenotype annotations of single-gene genotypes

Genes whose perturbation gives this phenotype (4):
- Chd7 (chromodomain helicase DNA binding protein 7): Chd7<Edy>/Chd7<+> PMID:11919684
- Ednra (endothelin receptor type A): Ednra<m1Mhda>/Ednra<+> PMID:27671791
- Emx2 (empty spiracles homeobox 2): Emx2<Pdo>/Emx2<+> PMID:15044845; Emx2<tm1Pgr>/Emx2<+> PMID:9012509
- Gdf6 (growth differentiation factor 6): Gdf6<tm1Kng>/Gdf6<tm1Kng> PMID:12606286

Phenotype: abnormal incudomalleolar joint morphology
any structural anomaly of the saddle-shaped synovial joint located between the incus and the malleus
Identifier: MP:0030109
Synonyms: abnormal incudomallear articulation; abnormal incudomallear joint morphology; abnormal incudomalleolar articulation
Parent terms: is a abnormal synovial joint morphology
